phenylalanyl-tRNA aminoacylation
Candida parapsilosis CDC317, Gene Ontology annotations

The process of coupling phenylalanine to phenylalanyl-tRNA, catalyzed by phenylalanyl-tRNA synthetase. The phenylalanyl-tRNA synthetase is a class-II synthetase. However, unlike other class II enzymes, The activated amino acid is transferred to the 2'-OH group of a phenylalanine-accepting tRNA. The 2'-O-aminoacyl-tRNA will ultimately migrate to the 3' position via transesterification.

Identifier: GO:0006432
Parent terms: is a tRNA aminoacylation for protein translation
Aspect: biological process
Evidence codes: IEA electronic annotation

Genes annotated directly (1):
- MSF1 (phenylalanine--tRNA ligase): acts upstream of or within, IEA
